Organism: Homo sapiens
Source: Harmonizome dataset GeneSigDB Published Gene Signatures
Set type: PubMedID
Association: gene-PubMedID associations by PubMedID of publication reporting gene signature
Measurement: association by data aggregation

Genes (40):
- SEMA5A (semaphorin 5A)
- IGF1 (insulin like growth factor 1)
- APOD (apolipoprotein D)
- WNT9A (Wnt family member 9A)
- C1QA (complement C1q A chain)
- ISL1 (ISL LIM homeobox 1)
- RARRES2 (retinoic acid receptor responder 2)
- TLE3 (TLE family member 3, transcriptional corepressor)
- ECM1 (extracellular matrix protein 1)
- AGT (angiotensinogen)
- ANGPTL1 (angiopoietin like 1)
- NCF1 (neutrophil cytosolic factor 1)
- PLK2 (polo like kinase 2)
- JCHAIN (joining chain of multimeric IgA and IgM)
- PSMF1 (proteasome inhibitor subunit 1)
- IGFBP5 (insulin like growth factor binding protein 5)
- LUM (lumican)
- DLK1 (delta like non-canonical Notch ligand 1)
- ISLR (immunoglobulin superfamily containing leucine rich repeat)
- GPC5 (glypican 5)
- SORL1 (sortilin related receptor 1)
- VWF (von Willebrand factor)
- EGLN3 (egl-9 family hypoxia inducible factor 3)
- EPB41L3 (erythrocyte membrane protein band 4.1 like 3)
- PPP2R1B (protein phosphatase 2 scaffold subunit Abeta)
- MX1 (MX dynamin like GTPase 1)
- PDK4 (pyruvate dehydrogenase kinase 4)
- TYROBP (transmembrane immune signaling adaptor TYROBP)
- SULF1 (sulfatase 1)
- SPON1 (spondin 1)
- PRSS2 (serine protease 2)
- CLDN11 (claudin 11)
- MAPT (microtubule associated protein tau)
- JDP2 (Jun dimerization protein 2)
- IL15RA (interleukin 15 receptor subunit alpha)
- STOM (stomatin)
- CH25H (cholesterol 25-hydroxylase)
- CCL2 (C-C motif chemokine ligand 2)
- SCUBE2 (signal peptide, CUB domain and EGF like domain containing 2)
- FBLN1 (fibulin 1)

Set: 15326474-Table2c
Study: PMID:15326474
Link: http://genesigdb.org/genesigdb/signaturedetail.jsp?signatureId=15326474-Table2c
